# Sindbis virus hypothetical protein

Organism: Homo sapiens
Source: Enrichr library Virus-Host PPI P-HIPSTer 2020
Set type: human proteins that interact, or are predicted to interact, with a virus or viral protein
Resource: http://phipster.org/

Genes (38):
B2M, BAG3, NPM1, GRB2, YWHAE, ATM, RB1, SMAD3, STAT1, YWHAQ, STAT3, BRCA1, SFN, RBL1, SIRT1, VCAM1, ELAVL1, TP53, YWHAZ, EP300, YWHAG, RBL2, TERF2, YWHAB, HSP90AA1,
SQSTM1, CD8A, TRAF2, VCP, CTNNB1, LILRB1, TERF1, YWHAH, ITGA4, TRIM28, SRC, FN1, VHL
